DCPIB
Homo sapiens, Probes & Drugs

Targets (7):
- ALOX15 (arachidonate 15-lipoxygenase): biochemical pActivity 4.6
- KMT2A (lysine methyltransferase 2A): biochemical pActivity 4.9
- RECQL (RecQ like helicase): biochemical pActivity 4.4
- MEN1 (menin 1): biochemical pActivity 4.9
- LEF: biochemical pActivity 4.9
- HSD17B10 (hydroxysteroid 17-beta dehydrogenase 10): biochemical pActivity 4.4
- TSHR (thyroid stimulating hormone receptor): biochemical pActivity 4.6
